Gene set: Aortopulmonary window
Species: Homo sapiens
Database: Enrichr library Rare Diseases GeneRIF ARCHS4 Predictions
Set type: genes associated with a disease
Resource: https://www.ncbi.nlm.nih.gov/gene/about-generif

Genes (200):
LMO7, POPDC2, PDLIM5, SMAD6, NEXN, FHL2, HCN4, SORBS1, DKK3, CHRM2, DLC1, SCN5A, NID1, PKP2, PAM, NID2, MEF2A, RPS6KA2, EMC10, HRC, CRIM1, MYOCD, GATA4, LPP, SLC8A1,
MLIP, LRRC10, CAVIN1, ZCCHC24, H6PD, TNNI3K, CORIN, RHOQ, HSPB3, CALD1, ARHGEF12, ALPK2, SMPX, TECRL, MXRA7, NEBL, COL5A1, CSRP3, CKMT2, PALM2AKAP2, SPTBN1, SYNPO2L, MYL7, FKBP9, RP11-415I12.2,
EFEMP2, FHOD3, MYL3, KIF1C, MYZAP, SLC4A3, CLIC4, FSTL1, HSPB7, NFIX, ST3GAL1, LAMA2, RYR2, HEG1, LAMC1, SORBS2, STYXL2, AC013461.1, MYH6, PHLDB1, CNN1, MYL4, SPEG, THSD4, LDB3,
ADCY5, CDH11, ARHGAP31, PDE4DIP, PLN, CTNNA3, ADCY6, LTBP1, TBX5, NTN4, GJA3, EVC, XIRP1, FERMT2, SMYD1, SLC41A1, PRSS44P, PTPN21, MYLK, CDC42BPB, TEAD1, TSPAN9, MYLK3, TANC1, CGNL1,
ADPRHL1, SPARC, NUDT4, PARVA, TNNC1, TJP1, PALLD, ACTC1, ARHGEF17, CRIP2, PDGFRB, ADAMTS1, SH3PXD2A, SVIL, SPHKAP, KIF26B, TNS1, ACTN2, ALPK3, TACC2, PGM5, ADAMTS2, SMTN, DDR2, NPY6RP,
CASQ2, FZD4, MYL9, KANK2, SETD7, TNS2, PPP1R12B, PTPRB, ADGRA2, PPFIBP1, UNC45B, PTPRM, TNNT2, FOLH1, SNTA1, TBX3, SAMD4A, COL5A2, SLIT3, FBN1, JCAD, LRP1, SYNPO, NPPA, GATA6,
MYOZ2, PDE1C, COL16A1, RNF207, CACNA1C, PRSS42P, RBM24, FABP3, MICAL2, EPAS1, TNNI3, COL4A2, LAMA4, HAND2, MYO1C, CFL2, LTBP2, MYOM2, KIF13A, JPH2, TAGLN, MACF1, GASK1B, ANKRD1, TTN,
MAP4, LAMB2, MRAS, ITGB1, SASH1, RBMS2, MYBPC3, FILIP1, TPM1, ATP2A2, LAMB1, TNNI1, LIMS2, MYO18B, IL6ST, DCHS1, AFAP1L1, POPDC1, ATP2B4, NEK7, MYOM1, MYH7, CCDC141, TBX20, TOM1L2
